Relations of Homo sapiens PSME1 in MSigDB transcription factor motif sets, through Pathway Commons

PSME1 has its expression controlled by IRF2; IRF7; NHLH1; NR1H4; PAX4; TCF3.